Liver (part 2 of 2)
Homo sapiens, Harmonizome dataset BioGPS Human Cell Type and Tissue Gene Expression Profiles

1: A large very vascular glandular organ of vertebrates that secretes bile and causes important changes in many of the substances contained in the blood (as by converting sugars into glycogen which it stores up until required and by forming urea). 2: Any of various large compound glands associated with the digestive tract of invertebrate animals and probably concerned with the secretion of digestive enzymes. (BRENDA Tissue and Enzyme Source Ontology, BTO_0000759)

Set type: cell type or tissue
Association: gene-cell type or tissue associations by differential expression of gene across cell types and tissues
Measurement: gene expression by microarray

Low expression, continued:
DMBX1, UNK, SLC23A3, NPAS4, TLNRD1, SNX14, MPLKIP, LOC641367, LYLDT1, EPB41L4A-AS1, TFAP2D, EFCAB12, ZNF799, WDR27, CCDC38, MYRFL, CDC50A, GSTA5, SPATS1, ZBTB45, DPYSL2, KHDC1, AOX2P, LINC00305, MACROD2,
ZSCAN1, CLEC6A, RCOR3, ALKBH8, TAF8, LOC400682, ZNF649, CD300LF, TSNARE1, REDIC1, LRRC24, HSP90AA5P, GBP7, OR8S1, DYNC1H1, FAM241B, LOC283682, ANO9, BCLAF3, CD300E, PNPLA1, DOK6, CIDECP1, LOC392266, LOC388882,
TCERG1L, CD300LG, ZPLD1, HSPH1, IGSF21, CDC42BPG, LIG1, PGBDF, MTBP, SDC4P, RAB3IP, SLC35B4, LOC148709, SAMD12, HYLS1, NLGN2, TMEM71, RC3H1, ZNF534, SPATA31E1, OR51G1, GLIS3, SYT7, BRPF3, SLC26A5,
LRRTM3, OR2T6, UTP15, TPRG1L, WNT10A, TTC39B, ILDR1, PCGF5, DVL3, THEM4, CD164L2, ZNRF1, KLHL15, LOC400099, OR52E4, VCF1, OR6C65, ALKBH3, LINC00587, FBN3, OR52E6, OR52E5, OR14A16, POC1B, OR2A12,
OR5D16, OR52A4P, MYO1G, OR51F1, OR2A25, C1orf167, EXD1, CFAP107, METTL27, C9orf57, OR6C68, OR6B1, OR5D18, OSTN, SYTL3, PEAK3, ARSH, VPS37D, ENTPD8, HAPSTR1, OSBPL5, POU2AF2, OR8J1, KRTCAP3, LEMD1,
PTPRVP, LOC388248, OR8A1, HEATR9, DUSP5P1, ZNF404, LRRC27, CAP1, CCDC24, RGS21, TREML1, SPRED3, SCARA5, SKIC3, MS4A10, LOC441887, CHST13, MTRR, SELENOI, OR7E12P, CYCS, OR4C6, TPT1, ACER2, INO80C,
SPINT4, B4GALNT4, SAMD15, DEGS2, LOC129656, ZC3H11D, GPC2, BCORP1, LOC389332, HOGA1, RNF144B, XKR9, HEXD, ZSWIM6, CLEC12B, SPATA21, UVSSA, GPBP1L1, BCL9L, SRSF12, CRTC2, TSHZ1, SOHLH1, CERS3, ATG9B,
SLC9A4, MKX, VIT, ZMPSTE24, EPHX4, RESP18, NKAIN3, SPMIP3, KCTD8, MIER1, CCNYL2, PIK3AP1, SLC18B1, AMTN, MUC16, ZNF740, AADACL2, LOC93432, TTLL11, ISX, EXOSC6, ZC3H8, NETO1, PARD6G, CATSPERQ,
GIMAP1, TTC24, GUCY2EP, FRRS1, PCDH18, LOC494127, NKAPL, MOB1B, NCKAP5L, PARP15, TMEM54, ENPP7, MICU3, DTWD2, ACSS1, SAMD3, DBX2, CNOT6L, DPH6, SLC35F4, RNF207, KIF19, TYW3, NLRC4, GPHA2,
TXNDC16, MOB3A, CCDC66, C18orf54, AASDH, SRSF3, ZFP41, SSPOP, CIART, TMEM91, XKR5, LYPD4, USP42, VSX2, IRX6, SERPINA13P, JDP2, HAVCR2, KLC3, PLEKHH1, SPACA3, GCOM1, BARHL2, GAS2L3, POLR3B,
ZNF226, QRFPR, NECTIN4, SOFU1, PUSL1, ZDHHC15, TTC9B, COL23A1, MED30, TRIM54, LOC388553, CLEC14A, ANKIB1, CA13, GTSF1, C1QTNF12, ULK3, SLITRK2, FAM9C, RNF166, CHSY3, PRAP1, OIT3, ZNF713, ASXL3,
LOC196469, CFAP157, NHS, MORN3, OR6N1, DENND5A, GABRR3, PAQR8, OR52B6, ATPAF1, FER1L6, OR52E2, EEIG2, CPXM1, OR52N1, ERVH48-1, SLC44A5, MALRD1, STRIP2, SNX20, OR52N4, EXOC8, OR8K3, SLC38A12, HTRA3,
CPO, OR5L1, OR2Y1, RPL22L1, OR56B1, CCDC17, TMOD4, PTGES3, HPDL, GDF6, WDR97, OR52W1, SP6, OR10T2, DHRS4, AMOTL1, OR51B5, OR4P4, OR10J5, EPDR1, HES5, RNF182, PCSK9, ADCK5, SMC1B,
SYDE2, GALNT15, BPIFB3, OR2T2, FBXO34, TCP11L2, INTS6L, OR2V2, OR6C74, OTX1, ST6GAL2, IFT172, OR8D1, OLFM2, DIPK1C, SDCBP, IZUMO2, GALNT16, C6orf118, KCTD11, BMPER, MIGA1, ADAMTSL5, ZNF677, CCBE1,
STK33, HES3, FAM120B, ECEL1P2, ARID3C, BTBD1, ZNRF3, RASD1, OR8U8, OR6K3, METAP1D, OR52R1, ZBTB46, SYT6, OR6N2, ARL8A, LY6K, OR6Y1, UBA2, CYB5D1, WFDC3, SCGB1D4, MMS22L, TRNT1, OR2A5,
ACSM6, PINX1, C9orf50, HSD11B1L, MYEOV, AMY1A, LYPD5, ARHGAP24, REXO2, XKR6, GALNT13, FNDC7, EME2, LRRK1, C17orf67, GPR137C, TMEM217, LOC338797, ADGRF3, FAM43A, LOC143188, C1orf162, NAIF1, SESTD1, TMEM37,
SPESP1, OVCH2, ZNF615, DMAP1, NEK5, OR7G1, DSG4, CALHM3, LHFPL3, OR56A4, RNF13, GPR142, CRK, TXNDC8, OR4C3, PLA2G4E, RAB11FIP4, PRSS36, AKNAD1, TOMM20L, CALHM5, ADGRG4, RNPC3, YPEL4, FLJ31715,
RWDD4, ARL6IP6, TRAPPC6B, GPT2, SLC35D4, CYP26C1, SPEG, TMEM190, TMCO5A, TTBK1, ZCWPW2, LINC02693, CIBAR2, KRT77, TMTC4, LOC440386, BEST3, LCN15, LOC440330, GORAB, SLC7A13, SERPINA9, NKD2, TPGS1, NLRP13,
SERPINA12, OR4K13, B3GNT8, GPHB5, SLC2A7, CTDNEP1, AK8, LINC01561, C3orf38, FAM24A, FREM2, OR5K1, GFRAL, UTS2B, GIMAP2, MBD3L1, OR10X1, OR4X2, TERB2, SYTL1, IGFL3, TSPAN19, OLIG1, LOC139542, MIF4GD,
DUSP13B, FLJ35816, LOC157503, ATP5F1A, WFDC13, RHEX, VENTXP7, PFN3, IL31, UBE2Z, AHSA2P, STARD4, CNBD1, C6orf89, LOC284072, ANKRD39, KCNK18, TNFRSF10A, TMEM119, UBL4B, TAF9, LRRC10, KRTAP12-2, ATP11C, KRTAP5-2,
ASAH2, DNAH14, XRN1, NPNT, MRRF, OR10K1, DTX1, KRTAP20-2, DAB2IP, C1QTNF5, HENMT1, ZNF420, ZNF530, UHRF1, CACNG6, SLC27A4, ZC3HC1, TMEM61, ERMARD, POLR3A, LIX1L, TMPRSS9, ZIK1, LRTOMT, AP3S1,
LOC399491, KNDC1, EMILIN3, VMO1, DNAH1, NGRN, OR1L1, CCT5, ARMH4, QKI, IRX2-DT, UBE2J1, RAB43, SLX4IP, ITPRIPL1, FCRLA, RBM20, SLC35B3, ESCO1, TRIM11, C6orf62, CMTM3, KLHL13, ZCRB1, SIAE,
CHTF18, GLCCI1, ISLR2, SELENON, BTNL9, SCFD2, RHBDL3, A2ML1, PLXDC2, TMC1, GCNA, CPNE8, PTPRQ, KRABD5, COL12A1, NSUN4, BAG5, LRRC4, NRM, LRIG3, THUMPD3, IGDCC4, TMEM86A, C3orf22, RALGAPA2,
HMCN2, AKR1B1, LNPK, SRCIN1, JOSD2, CCDC50, NAPEPLD, TP53I13, FREM1, C2CD5, TTC5, ANO4, SLMAP, IRF2BP2, PANX2, CATSPERT, WDR35, RSL24D1, PIGM, SCIMP, ZNF644, DUSP18, LCTL, ATG4D, PPP2R2C,
SH3RF1, SLC5A11, ZNF540, PCDH19, VARS2, SYNPR, TTTY6, CFC1, BTBD8, SFT2D3, DCAF5, PGM2L1, LOC114224, SFR1, CARMIL2, SORCS2, TSLIG3A, TMEM125, ZNF519, MEGF6, LMOD2, PROM2, MTURN, SERAC1, EPB41L2,
MTFR2, KCTD10, MLKL, DDIT4L, FMN2, PHF21B, ARHGAP27, SEZ6, FMNL3, G3BP2, NLN, PBX4, PARP14, CNTN3, CEACAM20, SCOC, TMEM234, OR8B8, UNC45B, EID2B, GLI4, CEP78, RNF150, AMZ2, EFR3A,
NEURL2, CAPZA1, HOMEZ, EPSTI1, DIRAS1, PABPN1, STK32C, OR2M7, TP53INP1, RFFL, CCM2L, SCYL1, TSHZ3, APOL4, BCL2L12, VKORC1L1, HELB, ANKRD23, CILP2, KCNK6, MGAT5B, FREM3, CLIC6, NALCN, FEM1A,
RPSA, BEX5, GBGT1, RSPH3, ZBTB7C-AS2, AFMID, SYT12, TMEM65, TAS2R45, LOC345051, HSH2D, ZNF414, TIFA, OR56B4, LGI4, DNAJB7, ACTG1, ZNF514, DDX20, HYCC1, GPR83, CAPN2, GSTO2, NMNAT3, CXorf38,
FCRL5, TMEM17, LRRC38, SPG11, GPR155, NKX6-2, SLX9, ANKRD13A, TAMM41, MAGEE1, RASGEF1B, IRAG1, HECW2, GFM2, PRSS33, FRMPD2, LHFPL1, TMEM25, PIF1, NAA50, ACE, CIP2A, LIX1, RASGEF1C, MCEMP1,
C20orf181, ZBTB2, RTP1, FAR1, CHTF8, ANLN, WDR36, DNAJC14, ZNF251, LYPD2, NLRP6, WDFY3, OR11L1, POC1A, TRERF1, AMZ1, TRPM5, MLIP, ZSCAN21, NIBAN3, ANKDD1A, ADGRA1, ITGA11, BNIPL, TAF1C,
METTL25, ATG3, YY1AP1, SHPRH, NTN4, ATP5MK, IQCF2, OR4K14, OR5A1, CWF19L2, GPR34, PLEKHB2, WDR24, SYT15, FGD5, FIGNL1, GLYATL1, CRAMP1, CFDP1, ZDHHC21, RNF180, OR10AD1, OR5B21, TSPAN10, RDM1,
OTOG, SLC6A18, HAUS2, KLHL32, TAB3, PERM1, GPC6, PTAR1, PADI6, HTATSF1, NFKBID, GSX2, ATP8B2, RAB37, FAT3, HTRA4, LOC151174, LRRC57, DORIP1, FRMD3, ZBTB12, IGSF22, GPR151, FCHO2, WFIKKN1,
FBXO25, FGD4, ZNF146, EIF3H, EIF3A, LINC02210, ASB10, RHOV, PDHX, ALG10, CDH24, NCOA5, SASS6, EPHA10, LATS2, PLEKHG4, ANKFN1, TTLL6, ZNF555, ZNF558, DNAH10, TRIM42, PPP1R3G, STK32A, EEFSEC,
KCNK9, UGP2, SLC9A9, PRKAG3, CIB3, LINC00852, TMEM128, USP26, RPL7L1, RNF32-DT, TBC1D32, RBPMS2, CDRT4, CNGA2, MYO3B, ATL2, CAMK2D, KLHL31, CCDC80, HAPLN4, PRKCI, PGBD4, ZNF618, ZNF2, ANKRD33,
KRTAP9-3, SDE2, TMPRSS7, PKIB, ACAD11, DYNLL2, NIPA1, PRDM6, PPM1L, ZFP1, RBM25, ZBTB49, SPIRE2, VASN, RFLNA, GAREM2, ATP6V0D2, NDE1, TP53RK, TINAG, FANCD2, FBXL13, RBBP4, HID1, FAM168B,
NTMT1, IGSF11, SOWAHA, OR2B11, CPLX1, TCEAL7, SMYD4, PACSIN1, NUDT9, SPINK7, HIPK4, IARS1, OR51I1, MDGA1, LGI3, TMC8, MB21D2, PIKFYVE, LDLRAD3, ZNF683, CORO6, OR13G1, PPP1R15B, ADAMTS17, XPR1,
LCOR, CFAP251, HCN3, OR5AP2, SFXN2, C1QL3, KCNK17, CCDC178, TAFA3, CFAP61, TBX20, S100Z, MRGPRE, TMEM270, LURAP1, HIGD2B, TOX2, RBM24, ZNF559, KRTAP4-5, ARMC3, ADAM33, ZNF383, GNPDA2, TSLIG3C,
POLR1A, ERCC6L2, ZNF707, AK9, PKHD1, WFIKKN2, C6orf141, CDV3, DENND4A, OR5AS1, VANGL2, EMX1, OTUD3, MEX3B, GARIN1B, TMPRSS11F, FBXL9P, ERRFI1, SH3BP5L, KCNE3, KIF26A, LCA5, SLC51B, TRIM59, GPAM,
TTTY10, CRYGS, ZNF628, EXOC5, CPLX4, BTBD10, SERPINB11, SHF, TET2, SNRK, ZNF347, COX4I2, SLC36A4, NAA30, OR51A7, ZSCAN20, DEFB103A, STYX, RAPH1, DGKH, PLCD4, ALG14, SLC25A53, CNOT12, HACL1,
MPP4, TMEFF2, OR4A5, POLR2G, TSSK3, FLVCR1, LOC374443, FOXR1, PNPLA7, COL26A1, ZCCHC13, ZNF721, MACC1, SLC45A1, GRID1, CADM2, EBF1, SFT2D1, TMEM101, OR51L1, LAYN, BCL6B, GLIS1, ZNF700, LEO1,
ZNF429, DUS3L, KRT222, TRMT10A, AWAT2, B3GALT6, OR51D1, B3GALNT2, UBR5, OR5AU1, NUP210L, FANCE, ALPK2, NUDT17, ALKBH6, RPL23A, RPS12, SYT14P1, PRM3, FBXL16, ACTRT2, LOC392439, DNAL1, RNF113B, BRSK1,
JAKMIP1, SOST, FOXK1, SEC22C, IL31RA, ZUP1, SLC27A1, TRPM8, PLPP7, MGC15705, NAGS, NLRP4, BCO2, SIPA1L2, OR2A9P, RPS6KL1, POPDC1, PYGO2, GGT7, PNPLA5, ELL, RDH10, DENND2C, WFDC12, GBP6,
NRN1L, INKA1, OR10W1, ACER3, CPNE9, TRAM1L1, MIR4453HG, NUFIP2, SNN, KCNQ5, OR4C13, HORMAD2, STOML3, TMPRSS13, OR7D2, KHDRBS1, C1orf74, CFAP92, SPACA4, CPNE4, ELOVL3, SIGLEC17P, SKOR2, CACNG8, NUDT19,
DEPDC4, DCANP1, LACRT, BPIFB2, TENM4, DIPK2A, OR5AR1, MGC16025, KLHDC7B, OR6K6, ARSI, GGNBP2, PROK2, TMEM240, ABCC12, OR1L3, OR2D2, MUC17, TMEM9B, RUNDC1, SIGLEC12, ZNF488, RNF217, ERICH1, ACSS2,
CDH26, LAMA3, OR1J1, MORN4, ESYT3, THAP2, KRTAP4-4, OR2I1, MGC16142, CCDC77, MMD2, OR11G2, TEDDM1, SLC26A8, ZNF296, PTCHD1, XPO5, ZFAT, C12orf56, SYNPO2, MIR1-1HG, OR1M1, OR10R2, ANKK1, H1-9P,
NKPD1, SLC37A2, VSIG2, RBM27, ARL14EP, RIBC1, NUDT16, LINC01465, NWD2, MYADML, PLXNA4, PROKR1, SP7, LNX2, DCUN1D3, OR9K2, SYNE3, GSDMC, CCSAP, ZNF684, DSCR8, PPP1R1C, TCEAL6, H2AZ2, LOC146795,
OR7G2, PDILT, ANKLE1, SLC2A13, RDH12, TSGA13, ZNF438, UPP2, CPT1C, CATSPER3, C20orf141, UNC79, SOX6, TSNAX, TMTC2, SVOP, SHC4, SPDYA, ZFP90, CADPS2, FAM53A, CSTL1, METTL6, ZNF182, P2RY8,
EXOC3L4, SCP2D1, RNF169, PCSK4, ZFPM1, TBX18, LRRFIP1, HMX3, C7orf33, ANKRD34A, LMX1A, RXFP4, OR8K5, GOLGA7B, IL20RB, PAG1, CAPS, GPR61, ATP13A5, DMRTC2, KCNIP4, ADCY5, LGR6, OR4M1, LOC339352,
LYNX1, ZMYND12, SGPP2, LCA5L, TAS2R41, FAM219A, SCN4B, PAQR7, KRTAP4-1, DKFZP434F142, WDR31, STYXL2, OR8D4, CEP192, ECRG4, WTIP, NUP35, TTLL2, YWHAG, USP44, ZNF71, SLC7A6OS, NDUFB3, WDR89, DNAH12,
RBSN, CIMAP2, LOXL4, ZNF445, ACOT12, UBE2Q2, MCM8, ATXN7L2, CREB3L2, CFAP126, DNAAF6, VSIG1, MDH1B, ZSCAN4, ZNF48, GZF1, SMNDC1, C12orf60, HRNR, ZNF501, PYROXD2, USP54, USP31, THEMIS, TBX15,
MTFMT, MEGF11, CFAP91, ART5, ZNF572, PCED1A, GJE1, TENT5B, LRRC25, PURB, ZNF662, ZNF568, SYPL2, OR13C9, OR4B1, MDN1, AFAP1L2, GASK1A, UPF3A, MIEF2, DMRTA1, LPCAT1, FBXO36, CNIH2, BEND7,
PNMA6A, FAM47A, ARRDC4, SCARF2, CMTM1, TOP1MT, OTP, ZNF512, ZDHHC6, L3HYPDH, RFT1, OR51I2, MAP3K21, C8orf34, OR2G2, C1QL4, LRRC3B, ILF2, NPFFR2, GABRG1, ZSWIM2, SLC16A14, GPR149, OR51T1, ZNF441,
LRATD2, CALN1, DNAH5, CNGA4, IPO7, WDR64, MRAP2, CECR2, FIBCD1, CHRDL2, OR6V1, LSM10, RSBN1, TMED6, OR1L6, OR8H2, OR5T2, SP5, B4GALNT2, CYYR1, USHBP1, CYP2R1, DMAC1, OR7D4, ZNF449,
DLL4, CARD18, MAP6, LARGE2, ZBTB37, CCDC171, ASB5, KIF6, MARS2, RAB7B, OR1J4, SLC25A34, FAM20A, PPAN, OR2C3, CARD19, KCTD18, TIGD3, OR52N2, SLC36A3, CCDC78, C10orf90, KRTAP17-1, ZFP3, TRPV3,
CNBD2, ZNF541, B4GALNT3, ARGFX, OR4S2, IQCN, FSD2, ZNF577, ABCB5, ANKRD45, CD300LB, OR13C3, FAM171B, OR8U3, SYT9, GAL3ST3, HUS1B, SERTAD4, ZNF679, RIC1, SLITRK6, RFX4, PJA2, PGBD3, DNAJC5G,
ZCCHC3, GRIN3A, OR51V1, PHLDB3, ANKRD52, OR51S1, ERVFRD-1, SIGLEC10, RAD18, RB1CC1, RSRC1, TDRD6, DNAJC18, COMTD1, DPPA2, OR4S1, ZNF597, EIF4E3, SMOC2, SYT16, SNX21, FCRL1, VWA2, RBM33, TTC7A,
HCN1, ENHO, ZNF491, HEPHL1, CAND1, NHLRC1, EVC2, UBASH3B, KRTAP9-4, HECTD2, PGBD1, VN1R10P, ASB12, ATP1A4, TLCD1, ZDHHC2, CCT4, OR13D1, LHX4, STXBP5, LMLN, LRRC43, OR5P2, MCHR2, OR6M1,
C1orf52, PFKP, WDFY1, CAMSAP3, ARHGAP20, SLC35D3, LOC128136, SLC25A2, MAT2B, FANCB, NLRP10, KRAS, ZNF99, SUN5, CXXC5, NPCDR1, MMAA, OPTC, PAPLN, XKRX, ZNF653, MS4A8, CIB4, PCED1B, HAPLN3,
CRISPLD1, RASSF6, ZNF496, CIT, DCAF4L2, MRO, PCDHAC2, OR13C5, ZNF697, OR5AK2, FTHL17, IFIT1B, KRTAP3-1, OR5F1, BARHL1, TPPP2, PANX3, ZNF333, SYT8, ZNF497, ST6GALNAC1, SLC30A2, STON2, ZBED5, MYRF-AS1,
KCNH7, ZNF608, ABCA9, ZNF461, KIF2B, RD3, RP1, ATP6AP2, IL17F, ZBTB41, MYOM3, MTG2, FGFRL1, ATP23, TPRG1, MSRB3, NAPB, ZNF503-AS2, OR9G4, SAMD1, DRC10, MCEE, SLC7A3, LINC00527, RIMKLB,
NUB1, SLC6A19, SLC35E4, PP2D1, LOC389768, NMNAT1, SLC4A11, TNFRSF13C, STAC3, MYPN, OR14K1, FYB2, BLOC1S3, GAL3ST2, RNF20, GALM, CLEC4D, PEAR1, KRTAP8-1, LRFN5, TNFRSF19, OR2W3, LRRC52, VN1R2, ZNF621,
ABLIM2, ZNF366, SLC45A3, OOSP2, ANKS4B, DHH, MED12L, EPG5, OR13A1, SPOCD1, OPN5, SLC32A1, TMEM207, TRIM39, KATNAL2, VWC2, RIMKLA, CLVS2, OR4Q3, SGTB, TMEM181, PTGR2, FAM89A, COL22A1, ZAN,
ADAMTSL1, ITIH6, OR6W1P, RAB12, OR5P3, PTP4A2, EQTN, CCND2, WFDC5, HYDIN, TCF19, GPR62, PCDHAC1, ERP27, CLRN1, BEST4, ZNF229, FIGLA, ABRA, OR8B2, NRSN1, CEP126, WDR72, EIF1, CLIC4,
DNER, ZNF382, FHAD1, OR1B1, ACTR2, CLDN23, OR10K2, HEATR5A, MIOX, ZNF566, ZFP28, PKD1L2, FLJ42627, CABLES2, ZNF275, FBXO10, NHSL1, TFAP2E, LANCL3, STEAP2, ARL11, ADGRV1, PHOSPHO1, VN1R4, INSM2,
FCHSD1, OR4K17, OR2G3, ZNF529, RBP2, ABHD16B, ARL5B, OR10A6, SYTL5, SUCNR1, GARIN3, PDP2, OR10V1, STK35, KRT82, ST3GAL3, TAS1R1, SFMBT2, OSBPL6, OR7E35P, DBX1, ZNF319, CELA1, AMIGO1, FBXO27,
E2F7, RSPH9, XKR3, RAB41, FAM199X, CNTNAP3, ZFP57, KAAG1, OR2B3, MAGEE2, LONRF2, LTA4H, RAD9B, SIRPD, KLHL40, IL17D, ADCY4, GATD1, RHPN1, OFCC1, ARHGAP9, KLHDC7A, CNTNAP4, SULF2, VCF2,
OR1K1, URB1-DT, SLC46A2, OR56A3, ZNF580, SSH2, GLIS2, UBAC2, IGFL2, LNX1, OR52D1, OR52J3, FAM181A, LPCAT2, SKOR1, ALDH1L2, DZIP1L, SMYD3, PPM1A, OPN4, OR5B17, FTMT, TMC3, IK, BTBD9,
WNK3, GPR78, MUC15, SPATA46, CLDN20, OR4F6, DNAJB8, SRMS, FAM194C, KIF12, SPRN, PTRH1, TEAD2, KANK4, FOXR2, SLC35F3, HES6, BPIFA2, RPA1, OR5A2, RIPK3, OR5H2, SLA2, KCNK16, OTUD1,
SLC22A15, OR11H6, TSLIG3B, PCDH20, TMEM41A, GPR119, PM20D2, SYNGAP1, OR4E2, UBQLN1, CST11, HSP90AB1, GNG8, TRIM50, LOC283278, GPBAR1, NT5C1A, CD163L1, TBCEL, OR5AN1, PRSS55, MRGPRF, OR8G2P, CDCA2, TBC1D20,
ARX, SPMIP8, TM4SF18, DCAF12L1, OR10J3, NLRC3, GALNT18, LOXHD1, RGL3, CABCOCO1, TMEM79, NME9, TTLL9, GPR152, WDR87, LINGO4, DLGAP3, TRIM55, USF3, FAM135B, KCNH8, ADAD1, DPYSL5, ZNF718, ZNF479,
IGF2BP1, CABLES1, FNDC1, PLPP4, NDFIP2, RAB5B, TM2D2, KRTAP4-11, GAR1, TIGIT, OR2M4, RTKN2, OR10G3, AFG1L, C2CD4C, RSPO4, CAPN14, RTL3, ECE2, KCTD4, OR10Z1, SPATA33, RASGRF2, MYLK2, HHIPL1,
SORCS1, RGS8, TSPYL6, DMRTA2, FBXL21P, KCNA7, CLDN19, PSKH2, MBOAT1, OR4D9, TEKT1, CCDC34, LURAP1L, ECPAS, RASL11A, LHFPL7, FCRL3, PLEKHG1, PPP4R1L, NLRP14, IL17RD, MARCHF10, THSD1P1, KPNB1, HNRNPM,
OR2D3, PXDNL, CHURC1, ADCK1, ARID1B, GJA10, MSS51, OR1C1, ANO6, ENAM, PIWIL3, NT5DC4, TSSK4, OR9H1, NXNL1, FBLIM1, MOGAT1, ABI1, GPR158, MED13, KCNS2, CYP4X1, OR52A5, TMEM102, OR6X1,
TSLP, ATL1, EVI5L, ACOT6, TDRD10, OR8B4, LRFN1, TGS1, PI4K2B, ZNF398, OR10S1, TMEM81, ZSWIM4, LRRC71, ADGRE4P, VWCE, TRIM35, BPIFB9P, OR2Z1, NOSTRIN, OR13C4, RMDN2, BBX, GYG1, C1QTNF2,
SLC2A12, SALL3, SCN7A, MMP21, GIPC3, PROKR2, ZNF582, LSM11, FLJ13744, SHROOM1, KCNG3, MYOCD, ZSCAN25, QRICH2, DISP1, ELMOD1, FAM167A, UNC5D, OR5V1, OR4X1, ARPC5, TMED8, KRT73, OR2K2, ZIC5,
SLC36A2, OR6C4, OR13C8, MSLNL, UACA, LINGO2, ABCC13, TCAIM, GALNT17, ASZ1, CLRN3, OR2AE1, NTF4, ANKRD29, C20orf144, PPP1R14C, LIPH, OR6B3, ICA1L, ZNF486, LYSMD2, DKFZP586B0319, TGM6, PDIK1L, JAML,
FRMPD3, RGMA, RNASE10, USP37, VN2R1P, HS3ST5, DMRT3, PCDH15, HS3ST4, ASTL, TTTY7, CAPNS2, C20orf96, ARMC5, CFAP418, WNT9A, GPR26, GPR174, ZNF502, ZNF630, ATP6V1A, TEKT4, USP30, ZNF396, VGLL2,
OR5W2, HINT3, TPD52L3, ARPC3, PELI3, CEP350, ST6GALNAC3, DLD, FAM234A, INTS2, ERMN, ABCC11, NLRP11, LOC342293, NEGR1, TBATA, OR2AG1, ZBTB26, CAPZA2, OR9A4, TKTL2, TAAR1, MDGA2, CACNA2D4, MMADHC,
OR6T1, GAS2L2, HOXC12, ADGRG7, KLHL42, FAM167B, OLFM3, CNKSR3, TEKT3, ASB11, NUP210P1, RNF183, OSR1, CABS1, JAZF1, LCN6, OR10A7, STRADB, RASGEF1A, GOT1L1, GDA, SPATA25, RGMB, OR4C11, RNASE7,
SWT1, CTCFL, EEF2K, PROK1, SLC23A1, ZNF543, NLRP5, EIF2S1, ASB14, OPALIN, ANKS1B, FCRL4, OR10AG1, SOCS4, FAM161B, ZNF114, TMCO2, POFUT4, PLPP6, AP1M1, UNC5A, SPZ1, DDI1, ZNF343, SDR9C7,
FBXL22, ASCL4, EML5, LOC284023, TECTB, LRRC75A, OR10A3, PFN4, GSC, FOXS1, CATSPER1, PCNX3, SLITRK4, TAFA2, ARHGAP40, MS4A14, PLAAT5, HEXIM2, ZCCHC2, FAM217A, PLET1, TMEM121B, OR6F1, TMC4, OR5M11,
CFAP47, ZNF569, GATA5, SUMO4, MAGEB6, KHDC3L, PCMTD1, MAPK6, LRRC73, IRAK2, CCNB3, EBF3, MUC12, ZC3H12C, NAE1, DCD, CCNG2, PAPOLA, TAAR6, HES4, IFNLR1, FBF1, DEFB127, OR52B4, OR5J2,
KIF5A, KPRP, CDYL2, ZNF660, PLEKHN1, LHFPL5, SLC52A3, RMP64, HELZ2, KLB, TSPYL3, TTTY12, WHAMM, WTAP, ZDHHC23, DNAJC21, SNAPC5, TTLL13, MPP7, RHOXF1, C11orf52, ADGRF2P, SPATA13, NRG3, SPRY3,
FCRL6, CST9L, ZNF648, NUTM1, ARMC12, DUSP22, RNF133, TBC1D31, CDK15, OR52B2, RTL9, MLLT6, CFAP206, KDF1, LINC00208, B3GNT7, DUSP29, FANCD2OS, LRCH2, RO60, KLHL10, TTTY8, HMGB4, TMEM45B, TPCN2,
ARAP2, TSGA10IP, BATF2, SLC41A2, PPA1, OTUD6A, SYT10, CDCP2, SPEN, VMAC, OR51E1, KLHL28, APLN, UCN3, KCP, NIBAN2, NT5C1B, C9orf43, FBXO15, BBS5, DLX1, SRRM4, EMC2, OR51G2, SSR4P1,
SENP8, YWHAH, OR13J1, CAMLG, OR14C36, DYNLRB2, SPATA4, KTN1, ZBTB47, SACK1C, ZNF280C, OR52H1, KIRREL1, DSCAML1, MRGPRX4, RASSF3, PSD2, OR4D2, STKLD1, RAP2C, FNBP4, LYZL4, LRRC46, SGSM1, SRSF4,
DYNAP, CASP12, GSDMA, C1QTNF7, ZNF256, RNASE11, SLC33A2, KRTDAP, HSPB9, BLOC1S4, FIGN, CABP4, ZNF397, OTX2, TTC29, TNRC6C, ERAS, KRTAP7-1, TRIM60, MMD, PNLIPRP3, CAPZA3, MROH8, RNF175, ZPBP2,
HS3ST6, TIMM17A, OR52N5, NACC1, CC2D1B, ABHD1, TMEM63C, BIRC8, OR1S1, LYSMD3, OR2T1, OVCH1, LHX9, ZKSCAN2, ACTRT1, OR52M1, MMAB, DQX1, RPUSD1, OR8D2, TTTY5, ANKRD19P, FAM131C, XKR7, HMCN1,
ROBO2, UNC119B, SLC35G1, KRT39, GRK7, ISM2, HCAR1, ZNF490, MAFA, H2AC1, SEPSECS, PSMC1, KIAA1549, SERF1A, DNAH2, SUPT16H, HSD17B13, HM13, OR5C1, C1QL2, ZNF517, ACTL10, KRT72, CCDC43, SPATA8,
TDP1, MICAL2, OR5B12, STARD7, GGT6, WASHC3, TSPAN18, ITGAD, B3GNT6, SSC4D, ZSWIM3, OR9A2, EFCAB3, SLC4A9, OR4D10, L3MBTL4, OR4N3P, ZNF70, KIDINS220, PLA2G4D, MAP1LC3B, PRP4K, CASTOR3P, SLITRK1, ASCC1,
OR10G2, OSCP1, BPIFB1, TBPL2, NKAIN4, COXFA4L3, SEPTIN1, CRB3, TMEM74, ABHD13, SPSB4, ZWINT, CIMIP1, KLK4, FRMD6, GARIN4, TENT5D, RNF148, CNTD1, RFX6, STOX2, DHX33, KLHL14, OR51F2, AK3,
RGS2, ARL6, UTP18, LINC02871, SACM1L, KRTAP1-5, SEL1L2, DPPA5, CHMP4C, FUCA2, CPXM2, TEX101, MYORG, GIMAP8, SNX18, ROPN1L, THAP5, NUDT14, FIG4, ATCAY, DNAJA2, REG4, ZNF560, ACVR1C, DISP2,
NAV2, ZNF416, HOXD8, SCRT2, OR6S1, TUBA1B, GPR180, ATP5F1C, MCM9, OR5E1P, TMA7, ZNF542P, TENM2, WFDC8, ZNF709, TP53INP2, GPR156, ZNF699, RBM6, KRT71, ZNF106, OR10A4, C3orf62, MRGPRX3, SUCLA2,
LINC00029, SEC62, ENOPH1, OR4F15, GP6, TIMMDC1, IQCF1, WDFY4, ALPK3, TMEM26, NIPAL4, NR1H2, PPP1R18, OR2T4, PRSS50, TIPE1, USP50, PPP1R9B, GJB7, TUT7, MOV10L1, H2AZ1, MESP2, PYDC1, RIOK3,
TXNDC2, OLIG3, PANK3, WNK1, OR2T11, CAPSL, ORF1, SLC5A9, WDR20, AQP11, LCN10, OR1L8, GJB2, OR14J1, NRG4, OR1Q1, STX1B, MESD, SNX30, CMTM2, SACK1F, RHBDD1, SLC26A11, G2E3, TAS1R2,
OR13F1, GNB1, ADAP1, CACHD1, CLDND1, TMEM52, TPH2, SNAI3, RLIG1, ATOH7, OR6C70, ZNF263, OR1N2, NT5C2, WWC3, ZNF619, SHOC1, CCDC60, RPL36A, WDR44, SETX, RLN3, CITED4, YWHAB, CCDC180,
SLC7A14, ELP1, TRIM71, OR4C12, EMID1, CHST14, RXFP2, ZPR1, TMEM263, CHCHD6, TET1, MIDEAS, DNAJB3P, SOX7, KRCC1, TRIM69, OR2AT4, GBP5, PI16, TRIM43, CXCL16, PELI1, ADORA3, CRPPA, C1D,
RUBCN, LRRC37B, NCK2, NKIRAS1, SLAIN2, DPP6, UBR7, SH3PXD2B, SETD5, CNRIP1, MORN5, FAM3B, ARHGAP17, GUSBP15, USP35, KIF7, NXPE3, POGLUT3, CELF6, NFKBIZ, MRPL30, IVNS1ABP, PSIP1, KIAA1217, ADGRD1,
KHDC4, SRI, SLC30A7, PDPR, JPH1, ADAMTS14, DNAH11, CEACAM16, ACBD3, SFRP2, TDH, MEGF10, PRKN, OR52E8, FRRS1L, AAT1, GNG7, SHANK3, SPATA22, IFNGR1, TMEM87B, MRPS27, CES5A, PPP1R1B, HSPA8,
RPS6KC1, GSKIP, KRTAP4-12, NPM2, USH2A, RAC1, TMC2, DIAPH3, LRRC3, KYAT3, ATP2B4, NAT14, SAP130, LGI2, MAPRE1, SLC35E2B, CMPK1, KDM3B, ABHD12, GOLGA4, INTS8, TBX22, METAP2, GSTP1, DLG1,
ZBTB38, GOLGA7, GNRHR2, CHD7, NEAT1, PAM, ZNF25, DHX9, PHETA1, NKD1, ELOVL5, GNPNAT1, DNHD1, RIMS4, ATP5MG, TBC1D23, VSTM2L, SLC30A5, DHX37, RAB11FIP1, TBC1D1, UTP11, LRTM2, UBP1, TAFA5,
CBLN2, PLCZ1, GRHL3, FCRLB, C16orf46, PTCD3, ENTPD4, BMP4, VPS35L, PODN, GOLGB1, C1QTNF4, PNMA1, KIAA0232, GNAI3, POMP, SPC24, USP1, SYTL4, CLCN3, EIF5, ZC3H7A, PMS1, SH3YL1, RBIS,
IPO11, EYS, WFDC10B, GPR141, DYNLT3, MAL2, ZNF875, CCAR1, POGK, AHDC1, LRRC37A5P, PLPPR5, DDX31, ZNF124, IFRD1, SUZ12, MAML2, NSMCE2, PRELID3A, CCDC57, GLYR1, TMEM268, PRKRA, BTG3, HELT,
RASSF5, DPP8, SLC6A15, CSRNP3, LSM1, HS6ST3, GPSM1, PHETA2, EPHA6, AASDHPPT, ZNF664, ANKRD30A, ERICH5, MXI1, PIGG, PLB1, PHF12, RAB2B, GMFB, MRPL38, ERH, TMEM123, DMKN, MGA, FGF19,
IARS2, JPH2, SUFU, FLCN, SEC14L1, HMGN3, HOXC9, PRRC2A, MOB4, LGALS12, OR1N1, BICD2, WDR18, MAD2L2, TAF3, SH3BGRL2, TMEM131L, ZMYND15, ZBTB34, IFT25, SLC1A4, TRIM4, CHMP4B, CDH23, ZNF493,
NFATC2, CLIP4, SYF2, CTBP2, SMARCA5, CXCR3, DARS1, C1orf94, DNAJC27, PANK1, ZDHHC9, PHF20, DISP3, TMIGD1, GLYATL2, EID1, DHX36, CCNC, MCTP2, RTF1, CRYZL1, SRARP, CDKN1B, WDR12, ANP32E,
RAD51B, RGCC, CGN, DLL1, SART1, RAN, PARS2, LOC440792, YIF1B, OLA1, ZFR, ZNF575, HKDC1, VPS8, CTTNBP2, C6orf58, PNISR, ERMAP, SEC63, ZNF483, ZNFX1, MALAT1, ARID4B, RBP7, THAP12,
TDRD12, CS, UNC80, SARAF, PCMT1, ALKBH1, SH2D1B, STAG2, WDR6
